Organism: Homo sapiens
Source: miEAA, miRTarBase mature

microRNAs (1):
hsa-miR-26b-5p

microRNA set: MTCP1
